# ZNF215 (zinc finger protein 215)

Organism: Homo sapiens
Source: ChEA3 tissue library, skin
Content: genes co-expressed with the factor in samples of this tissue

Co-expressed genes (300):
RPS6P20, DHODH, CTD-2521M24.4, RP11-566K19.12, ABHD1, PRAM1, FFAR4, IZUMO2, ZNF486, ZIM3, AC009967.3, STMND1, NLRP12, BCL2L15, APOC1P1, ADGRD2, RP11-229P13.2, SVOP, MORN3, RP11-586D19.1, ACOXL, CYP3A43, MYCBPAP, ATP1A4, ACTG1P9,
ASB18, TMEM266, IZUMO1, RP11-339B9.1, AP006285.1, AP006285.2, CLNK, MDS2, AC005176.2, EEF1E1, FRRS1L, CDHR4, TCF23, AGMAT, SLC26A8, ZNF620, POLN, RP11-809N15.3, MRPS17P1, TPTE2P2, CEACAM22P, MEFV, CGAS, PCLAF, CTRC,
PSPN, ZNF169, VSIG1, CDH18, SPATA31A7, LRRC36, BSND, RP11-624J6.2, RP11-58E21.1, ATCAY, RP13-198D9.4, ZNF724, SPIB, TLCD3B, RPL29P25, PBOV1, CFAP74, NMUR1, GTF2IP7, ZNF713, AGXT, KCNG4, CYP1A2, SYNE4, HMGB1P8,
CHAF1B, WNT9B, WFDC8, CHRNA5, VENTXP4, NOS2P3, TERB1, RP11-153I24.5, AC156455.2, HAMP, ELOCP33, AL354828.2, MYT1L, YWHAQP5, SPMIP5, IQCC, CFAP97D1, AC016712.1, DRAXIN, CHRNB4, RP11-124D2.7, TMEM145, SRARP, AC111200.2, TTLL10,
PTGES3L, TMEM105, CTC-281F24.3, FCAR, AC019109.1, LILRA2, RP1-217P22.2, NPFFR1, SLC13A5, CALM2, AL049794.1, HMGB1P39, DGKB, AGBL4, NCMAP, LRTOMT, AC110926.4, CATIP, MED15P9, PHAX, RASGRP3, C5AR1, FRMPD3, VENTX, LGSN,
IFT25, C9orf85, RP11-333E13.4, PDZD7, DIRAS2, PDCD6IPP2, BEND2, RP11-346I3.2, ZNF969P, GJD4, ONECUT3, ZFR2, DRC8, ZNF674, ZNF835, MTCO1P25, RP11-270M14.1, RBBP5, RP11-119F7.3, ZNF530, RP11-347C12.3, TLR10, RP11-44F14.1, SIDT1, BNIP3P28,
CCDC27, RP11-1016B18.1, CATSPERG, GTF2IP11, MSANTD1, KCNE1, ATP5F1EP2, USHBP1, HAP1, NYAP2, ARL11, OLA1P2, F2RL3, HSCB, OTUD6A, RP11-1348G14.1, CEP76, KCNA7, FLJ42102, GSTT4, KRTAP9-6, AARD, MAGEB10, SPACA6, MIOX,
ZNF98, CIBAR1P2, RP11-483G21.3, C17orf75, CDC20B, MTND2P12, SULT2A1, CNOT9, LINC03042, TMEM170A, DNAJC12, RP11-331G2.6, ADARB2, TBXA2R, TMEM213, WDR93, CLLU1, RP11-294O2.1, TCERG1L, TVP23C, RP11-52B19.10, RP11-231P20.2, RP3-499B10.3, WDR12, PLA2G2C,
TBC1D27P, AC012454.4, NOTO, XKR5, ZNF556, RP11-2I17.1, GFI1B, ZNF829, HAUS1, SCIMP, FAM153CP, TBX6, SLIRP-OT1, DOCK5, NPHS1, AC074019.2, ZNF90, SLC35G2, FER1L5, ZNF492, WDR97, CAPZA1, CCDC198, RHOH, RP11-310N16.1,
LSM12, GUSBP5, PNLIPP1, PRSS40A, SEPTIN14, GPR82, CASP16P, MILR1, CRIPTO3, NMNAT1, ST18, MRLN, PABIR3, PMCHL1, ZNF843, TAS2R4, LRRD1, LILRB1, NUGGC, DAND5, SPC25, RP11-551L14.4, PDE4C, E2F3P2, PRR19,
RHBG, FADS6, CSTL1, IGHVII-20-3, RIMKLA, HMGN2P46, IL12RB1, FCRL2, DFFB, ACBD7, GP2, TRPM6, CREG2, ZNF385C, RAB3B, AC105339.1, OTOA, ZNF554, PPP2R2DP1, FBXW10, CYP17A1, GINS4, FGD5P1, HCAR1, RPS20P22,
PRND, SIGLEC11, RP5-1198O20.5, CHST6, SYNPO2L, CTB-134H23.3, SPC24, EID2B, CHEK1, RP1L1, ZNF665, WDR17, SWSAP1, CMB9-22P13.1, KCTD19, GEMIN6, SLA2, NDST3, ADAM29, MITD1, MAST1, ZNF382, ZNF114, WDR76, IMMP1L
